# Laryngeal cleft

Organism: Homo sapiens
Source: Enrichr library Rare Diseases AutoRIF Gene Lists
Set type: genes associated with a disease
Resource: https://amp.pharm.mssm.edu/geneshot/

Genes (10):
- GAN (gigaxonin)
- RB1 (RB transcriptional corepressor 1)
- MID1 (midline 1)
- BCL6 (BCL6 transcription repressor)
- PRKAR1A (protein kinase cAMP-dependent type I regulatory subunit alpha)
- POLE (DNA polymerase epsilon, catalytic subunit)
- BCOR (BCL6 corepressor)
- TEF (TEF transcription factor, PAR bZIP family member)
- PLG (plasminogen)
- GLI3 (GLI family zinc finger 3)
